Transcription factor: INSM1 (INSM transcriptional repressor 1)
Species: Homo sapiens
Database: ChEA3 tissue library, osteoblast
Content: genes co-expressed with the factor in samples of this tissue

Co-expressed genes (300):
MMP9, CKM, NGFR, MYOG, MEPE, KLK8, VGLL2, MAGEB2, AC006548.26, AC073464.11, AP000362.1, CASP1P1, CH17-60O17.1, CH17-60O17.4, CTD-2272G21.1, CTD-2526L21.2, CTD-2587H24.4, CTD-2651B20.2, CYP4F32P, DUX4L10, DUX4L11, DUX4L14, DUX4L15, ENSAP3, FAM8A3P,
FGFR1OP2P1, GKN3P, HBZ, HMGB1P29, IGHV3-79, IGLV3-29, IGLV7-46, KRTAP8-2P, LA16C-349E11.1, MGAT2P1, MRPL50P1, MTCO2P4, MYCLP2, NCOR1P3, OR8S21P, PPP1R2P5, RP11-1149M3.2, RP11-130N24.2, RP11-16F15.4, RP11-179A10.3, RP11-197B12.1, RP11-294C11.11, RP11-300I6.5, RP11-366M4.14, RP11-408E5.4,
RP11-432M8.19, RP11-544M22.3, RP11-636N17.1, RP11-983G14.2, RP4-607J2.1, RPP40P2, SSR1P2, TRBV12-2, TRIM43CP, UGT1A5, USP17L12, USP17L21, VDAC1P12, VN1R91P, GAGE12C, GAGE12D, IGHV3-42, RP11-294C11.3, RPL7P3, PPP1R26P3, RP1-66C13.4, TRIM51BP, UNCX, SHD, MYOD1,
ELAVL2, IRS4, RP6-24A23.6, GATA5, BEND4, FITM1, MYF5, OR10R3P, TNNI1, PAX7, MSTN, KLHL41, F13A1, TAC3, CHRND, RP1-302G2.5, RP11-320N7.1, GPR179, AC006022.4, AF238380.8, FAM166AP1, FGF4, FIGLA, IL6RP1, MS4A13,
OR7E83P, RP11-230C9.1, RP5-1100H13.3, RP5-831C21.1, SPIC, TRIM49D1, YY1P1, C6orf15, KCNH2, MYBPC1, WT1, RAPSN, NCAPGP2, UTF1, MYMK, SOX8, ACTC1, XAGE1A, MYH7, MYL1, EPHA7, LBX1, BECN2, L1CAM, MYL2,
NPY5R, CIR1P2, NKX2-1, ASB5, BPIFA1, UTS2R, POU4F1, SMYD1, HOXB8, NNAT, MNX1, PAGE2, ADGRA1, NOP56P2, HOXB6, MAGEB6, FNDC5, ALPK3, CDX2, GABRA3, AVPR2, KCNQ2, FOXD3, CDH15, CHRNA1,
WNT3A, OR2W3, PRAME, DUSP9, LAD1, HOXB5, RP1-85D24.1, TNNT2, ACTA1, PRRT4, LHX6, CAMKV, SGCA, SFRP5, NKX2-4, HS3ST5, EN2, MYL11, SBK2, CT45A10, RP11-775A1.2, MYO18B, TNFRSF13C, RP11-723C11.2, NRAP,
FLT4, CAV3, SOX21, SAGE1, DUSP13B, HOXB9, MB, SP9, GZMB, HJV, PRR35, MEGF10, AMPD1, DUX4L13, GH2, IGHVII-65-1, MYBPH, HOXB3, FXYD6, HMX1, GALNT13, XIRP2, ACTB, AMH, TCF15,
NES, JPH1, MYF6, NKX1-2, MYO3A, CBFA2T3, GATA4, MAPK15, MATK, TNNC1, MAGEA2, ARPP21, ILF3, CA2, KLHL40, MAGEA1, IGFBPL1, NKAIN4, PAGE5, CHRNG, HOOK1, VASH2, ELMOD1, NCAM1, MGAT5B,
GATM, ARHGAP4, PITX3, OLIG2, RPRM, AC079987.2, RP13-26D14.2, TRGV2, TRIM58, DLL1, FAM163B, MUSK, RBFOX1, NUCKS1, FGFR4, MAGEA4, RASGRF1, CHRNA4, BMP7, NKX3-2, TNNT3, TP73, GPC2, CENPF, LHX1,
PRDM13, PRF1, CTD-2318O12.1, LIN28B, RP11-551L14.8, SLF2, XIRP1, MPO, SFTA3, FOLR1, BTBD6P1, LRRC17, COX6A2, TBX20, LYPD6, QRFPR, LTK, GABRQ, TMEM229A, JAKMIP1, GNAZ, DOK7, NELL2, IGKV1OR-2, BHLHE23,
CARD18, GRPEL2P3, IGHV7-81, IGLC3, OR2AT2P, OR7E163P, RP11-273P3.1, RP11-63E5.1, HAND1, SCGB1C1, TRDV2, SMPX, ST8SIA4, CHRNB1, CBX2, TRIM55, OR2T8, GBX1, HBB, NUP210P1, RP11-169D4.4, RPL23AP28, CRPP1, RP11-641A6.8, MKI67
